# impaired lung alveolus development

Organism: Mus musculus
Source: Mouse Genome Informatics, Mammalian Phenotype annotations of single-gene genotypes

a block or reduction in the formation of the sacs for holding air in the lungs, which are formed by the terminal dilation of air passageways

Genes whose perturbation gives this phenotype (44):
- Cebpa (CCAAT/enhancer binding protein alpha): Cebpa<tm1Kgx>/Cebpa<tm1Kgx> PMID:8798745
- Lmnb1 (lamin B1): Lmnb1<tm2Sgy>/Lmnb1<tm2Sgy> PMID:23650370
- Pkdcc (protein kinase domain containing, cytoplasmic): Pkdcc<tm1.1Mask>/Pkdcc<tm1.1Mask> PMID:19465597
- Eln (elastin): Eln<tm1Dyl>/Eln<tm1Dyl> PMID:10970822
- Errfi1 (ERBB receptor feedback inhibitor 1): Errfi1<tm1.1Jwj>/Errfi1<tm1.1Jwj> PMID:19710174
- Fbn1 (fibrillin 1): Fbn1<tm1Rmz>/Fbn1<tm1Rmz> PMID:12598898; Fbn1<tm2Rmz>/Fbn1<tm2Rmz> PMID:12598898
- Nr3c1 (nuclear receptor subfamily 3, group C, member 1): Nr3c1<tm1Gsc>/Nr3c1<tm1Gsc> PMID:7628695
- Mmp2 (matrix metallopeptidase 2): Mmp2<tm1Ito>/Mmp2<tm1Ito> PMID:15739229
- Dhcr7 (7-dehydrocholesterol reductase): Dhcr7<tm1Gst>/Dhcr7<tm1Gst> PMID:17408495
- Hbegf (heparin-binding EGF-like growth factor): Hbegf<tm1Dcl>/Hbegf<tm1Dcl> PMID:12773386
- Mmp14 (matrix metallopeptidase 14 (membrane-inserted)): Mmp14<tm1Hbh>/Mmp14<tm1Hbh> PMID:15739229
- Fgfr2 (fibroblast growth factor receptor 2): Fgfr2<tm2.3Dsn>/Fgfr2<+> PMID:11274405
- Creb1 (cAMP responsive element binding protein 1): Creb1<tm3.1Gsc>/Creb1<tm3.1Gsc> PMID:21408140
- Tmtc3 (transmembrane and tetratricopeptide repeat containing 3): Tmtc3<Gt(JST185)Byg>/Tmtc3<Gt(JST185)Byg> PMID:21956870
- Hopx (HOP homeobox): Hopx<tm1.1Joe>/Hopx<tm1.1Joe> PMID:16510470
- Cited2 (Cbp/p300-interacting transactivator, with Glu/Asp-rich carboxy-terminal domain, 2): Cited2<tm1Ycy>/Cited2<tm1Ycy> PMID:18358466
- Pdgfa (platelet derived growth factor, alpha): Pdgfa<tm1Cbet>/Pdgfa<tm1Cbet> PMID:8681381
- Mrap (melanocortin 2 receptor accessory protein): Mrap<tm1.2Geno>/Mrap<tm1.2Geno> PMID:29879378
- Cldn18 (claudin 18): Cldn18<tm1(KOMP)Vlcg>/Cldn18<tm1(KOMP)Vlcg> PMID:24787463
- Atp23 (ATP23 metallopeptidase and ATP synthase assembly factor homolog): Atp23<em1Cya>/Atp23<em1Cya> PMID:35682694
- Rcn3 (reticulocalbin 3, EF-hand calcium binding domain): Rcn3<tm1Rzm>/Rcn3<tm1Rzm> PMID:26252542
- Tgfb3 (transforming growth factor, beta 3): Tgfb3<tm1Jhg>/Tgfb3<tm1Jhg> PMID:7493022
- Foxf1 (forkhead box F1): Foxf1<tm1Rhc>/Foxf1<+> PMID:11437453
- Pecam1 (platelet/endothelial cell adhesion molecule 1): Pecam1<tm1Mak>/Pecam1<tm1Mak> PMID:16377626
- Hoxa5 (homeobox A5): Hoxa5<tm1Rob>/Hoxa5<tm1Rob> PMID:17003488
- Cby1 (chibby family member 1, beta catenin antagonist): Cby1<tm1Ktkm>/Cby1<tm1Ktkm> PMID:21049041
- Foxp2 (forkhead box P2): Foxp2<tm1Bux>/Foxp2<tm1Bux> PMID:17428829
- Wwtr1 (WW domain containing transcription regulator 1): Wwtr1<tm1Hku>/Wwtr1<tm1Hku> PMID:19498055
- Tmem38b (transmembrane protein 38B): Tmem38b<tm1Hta>/Tmem38b<tm1Hta> PMID:19515693
- Lyst (lysosomal trafficking regulator): Lyst<bg>/Lyst<bg> PMID:2806196
- Rarb (retinoic acid receptor, beta): Rarb<tm1Vgi>/Rarb<tm1Vgi> PMID:15635054
- Egfr (epidermal growth factor receptor): Egfr<tm1Rdk>/Egfr<tm1Rdk> PMID:9205141
- Fbln1 (fibulin 1): Fbln1<tm1Tmpl>/Fbln1<tm1Tmpl> PMID:11564885
- Fgf10 (fibroblast growth factor 10): Fgf10<tm1Wss>/Fgf10<tm1Wss> PMID:9784490
- Npas3 (neuronal PAS domain protein 3): Npas3<tm1Mesu>/Npas3<+> PMID:19581591
- Tmem132a (transmembrane protein 132A): Tmem132a<tm1a(KOMP)Wtsi>/Tmem132a<tm1a(KOMP)Wtsi> PMID:39385148
- Fgfr3 (fibroblast growth factor receptor 3): Fgfr3<tm4.1Cxd>/Fgfr3<+> PMID:10861287
- Neurod1 (neurogenic differentiation 1): Neurod1<tm1Mjts>/Neurod1<tm1Mjts> PMID:18339630
- Ptges3 (prostaglandin E synthase 3): Ptges3<Gt(RST271)Byg>/Ptges3<Gt(RST271)Byg> PMID:17000766; Ptges3<Gt(W069F07)Wrst>/Ptges3<Gt(W069F07)Wrst> PMID:17000766
- Timp3 (tissue inhibitor of metalloproteinase 3): Timp3<tm1Rkho>/Timp3<tm1Rkho> PMID:14499643
- Lfng (LFNG O-fucosylpeptide 3-beta-N-acetylglucosaminyltransferase): Lfng<tm1.2Egan>/Lfng<tm1.2Egan> PMID:19897741
- Hyal3 (hyaluronoglucosaminidase 3): Hyal3<tm1Btr>/Hyal3<tm1Btr> PMID:18762256
- Slc7a7 (solute carrier family 7 (cationic amino acid transporter, y+ system), member 7): Slc7a7<em1Lbu>/Slc7a7<em1Lbu> PMID:32504080
- Bag6 (BCL2-associated athanogene 6): Bag6<tm1Pmc>/Bag6<tm1Pmc> PMID:16287848

Identifier: MP:0006027
Synonyms: impaired alveolarization; impaired respiratory alveologenesis; reduced alveolar formation; reduced alveolarization
Parent terms: is a abnormal lung alveolus development
